GO Molecular Function Annotations 2025
Organism: Homo sapiens
Source: Harmonizome
curated annotations of genes with molecular functions

CX3CR1, ITGA4, ITGAV, ITGB1, ITGB3 (C-X3-C chemokine binding)
TAC1, TAC3 (neuromedin K receptor binding)
HAO1 (glyoxylate oxidase activity; Catalysis of the reaction: glyoxylate + H(2)O + O(2) = H(2)O(2) + H(+) + oxalate. (Gene Ontology, GO_0047969))
DRD1, DRD2, DRD3, DRD4, DRD5 (dopamine neurotransmitter receptor activity; Combining with the neurotransmitter dopamine to initiate a change in cell activity. (Gene Ontology, GO_0004952))
PEMT (phenylethanolamine N-methyltransferase activity; Catalysis of the reaction: S-adenosyl-L-methionine + phenylethanolamine = S-adenosyl-L-homocysteine + N-methylphenylethanolamine. (Gene Ontology, GO_0004603))
PGK1, TXN2, TXNDC17 (protein-disulfide reductase [NAD(P)H] activity)
DDC (L-dopa decarboxylase activity; Catalysis of the reaction: L-dopa + H+ = CO2 + dopamine. (Gene Ontology, GO_0036468))
TACR2 (substance K receptor activity; Combining with substance K, the peptide His-Lys-Thr-Asp-Ser-Phe-Val-Gly-Leu-Met, to initiate a change in cell activity. (Gene Ontology, GO_0016497))
UNC5A, UNC5B, UNC5C, UNC5D (netrin receptor activity; Combining with a netrin signal and transmitting the signal from one side of the membrane to the other to initiate a change in cell activity. (Gene Ontology, GO_0005042))
COQ3 (3-demethylubiquinol 3-O-methyltransferase activity)
PUS10, PUS3, PUS7 (tRNA pseudouridine synthase activity)
GLYCTK (glycerate kinase activity; Catalysis of the reaction: D-glycerate + ATP = 3-phospho-D-glycerate + ADP + 2 H(+). (Gene Ontology, GO_0008887))
SULT1A1, SULT1E1, SULT2A1, SULT2B1 (steroid sulfotransferase activity; Catalysis of the reaction: 3'-phosphoadenosine 5'-phosphosulfate + a phenolic steroid = adenosine 3',5'-bisphosphate + steroid O-sulfate. (Gene Ontology, GO_0050294))
GLUL, LGSN (ammonia ligase activity; Catalysis of the ligation of ammonia (NH3) to another substance via a carbon-nitrogen bond with concomitant breakage of a diphosphate linkage, usually in a nucleoside triphosphate. (Gene Ontology, GO_0016211))
HOOK3, MAP4K2, TAC4 (mannokinase activity; Catalysis of the reaction: ATP + D-mannose = ADP + D-mannose 6-phosphate. (Gene Ontology, GO_0019158))
GBA3, GLB1, GLB1L, GLB1L2, GLB1L3 (beta-galactosidase activity; Catalysis of the hydrolysis of terminal, non-reducing beta-D-galactose residues in beta-D-galactosides. (Gene Ontology, GO_0004565))
SLC36A1, SLC36A2 (proline:proton symporter activity)
FCER1A, FCER1G, FCER2 (IgE receptor activity; Combining with an immunoglobulin of the IgE isotype via the Fc region, and transmitting the signal from one side of the membrane to the other to initiate a change in cell activity. (Gene Ontology, GO_0019767))
SHPK (sedoheptulokinase activity; Catalysis of the reaction: ATP + sedoheptulose = ADP + 2 H(+) + sedoheptulose 7-phosphate. (Gene Ontology, GO_0050277))
CRY1, CRY2 (blue light photoreceptor activity; The function of absorbing and responding to electromagnetic radiation with a wavelength of approximately 400-470nm. The response may involve a change in conformation. (Gene Ontology, GO_0009882))
PFKFB1, PFKFB2, PFKFB3, PFKFB4 (6-phosphofructo-2-kinase activity; Catalysis of the reaction: beta-D-fructose 6-phosphate + ATP = beta-D-fructose 2,6-bisphosphate + ADP + 2 H(+). (Gene Ontology, GO_0003873))
SLC1A7 (extracellularly glutamate-gated chloride channel activity)
AZIN1, AZIN2, SLC25A21 (ornithine decarboxylase activity; Catalysis of the reaction: L-ornithine + H(+) = CO(2) + putrescine. (Gene Ontology, GO_0004586))
FADS2, MUSK, SCD, SCD5 (acyl-CoA desaturase activity; Catalysis of the reaction: acyl-CoA + reduced acceptor + O2 = desaturated-acyl-CoA + acceptor + 2 H2O. (Gene Ontology, GO_0016215))
SLC6A1, SLC6A11, SLC6A12, SLC6A13, SLC6A6, SLC6A8 (gamma-aminobutyric acid:sodium:chloride symporter activity)
DHCR24 (Delta24(24-1) sterol reductase activity; Catalysis of the reaction: ergosterol + NADP(+) = ergosta-5,7,22,24(24(1))-tetraen-3beta-ol + H(+) + NADPH. (Gene Ontology, GO_0000246))
EPRS1, PARS2 (proline-tRNA ligase activity; Catalysis of the reaction: ATP + L-proline + tRNA(Pro) = AMP + diphosphate + L-prolyl-tRNA(Pro). (Gene Ontology, GO_0004827))
ENPP3, NUDT10, NUDT11, NUDT3, NUDT4, NUDT4B (bis(5'-adenosyl)-pentaphosphatase activity)
PCYOX1, PCYOX1L (prenylcysteine oxidase activity; Catalysis of the reaction: S-prenyl-L-cysteine + O2 + H2O = a prenal + L-cysteine + H2O2. (Gene Ontology, GO_0001735))
SEPHS1, SEPHS2 (phosphotransferase activity, paired acceptors; Catalysis of the transfer of two phosphate groups from a donor, such as ATP, to two different acceptors. (Gene Ontology, GO_0016781))
